Organism: Homo sapiens
Source: Harmonizome dataset DISEASES Text-mining Gene-Disease Association Evidence Scores
Set type: disease
Association: gene-disease associations from automated text-mining of biomedical literature
Measurement: association by text-mining

Genes (261):
ALPP, ALPG, ALPL, SP100, OGDH, DLAT, SEPSECS, GOT1, GGT1, PDHX, ALB, GOT2, ABCB4, CD79A, SLC4A2, NR1H4, F2, GGT2P, LBR, LSM14A, CD4, HLA-C, IL12RB2, CENPB, TNPO3,
SP140, CTLA4, DCP1A, SPIB, ABCB11, TNF, HSPG2, DLD, LSM14B, GPBAR1, CP, BGLAP, VDR, DENND1B, KRT7, PML, CX3CL1, SLC10A1, CLTC, HLA-A, MIRLET7A3, CD101, TNFSF15, IRF5, AFP,
CENPC, ICAM1, KRT19, CALCOCO2, HLA-B, FKBP2, CA2, FOXP3, TRIM21, ENAM, C4B, NCAM1, DNAH8, NR1I2, IFNA1, IL23A, HLA-DPB1, ECHDC2, CENPQ, ASPRV1, CYP7A1, PIGR, STAT4, NR1I3, ABCC3,
PTH, ENPP2, HLA-DRB1, CENPT, ABCC4, SLCO1B1, CXCR3, SIGLEC1, TGFB1, CD68, SUOX, DLST, LTF, ACTA1, DCP2, B3GAT1, CFTR, TBXAS1, ZBTB2, IL2, GZMB, PCNA, TLR3, IL2RA, TLR4,
CDKN1A, ACSM1, PDK4, SOX13, MMEL1, SLC51B, ZPBP2, KLHL12, CLPX, ASGR2, NAGS, FASLG, NAGK, GSDMB, MARS1, BTBD7, ASGR1, SLCO1B3, ATP8B1, TPR, IL1B, NOS3, CEACAM1, TNRC6A, CD1D,
PRTN3, TF, CX3CR1, SBDS, LAP3, CD40LG, MPO, CABIN1, CYP2D6, HSPD1, LEMD3, IL6, IKZF3, CD40, POU2AF1, RO60, RPS20, UTP4, CD86, TNFSF10, MIR346, RNASE2CP, UMOD, WNT2B, ABCC2,
ELANE, VTCN1, IPO13, AIRE, HFM1, KLHL7, CD80, SHBG, CLEC16A, PDCD1LG2, TGFBR2, BCHE, HMGB2, SLC50A1, SERPINA7, PRF1, COL1A1, IL10, GSTA1, MSN, BLOC1S3, TIMP1, TLR9, PEX3, C4A,
F8, NT5E, TSPO, NFKB1, NELFCD, TFF3, HLA-DRB4, APOE, IL4, PYGB, SOD2, PYGL, CIC, CLIC2, B2M, CCL19, CENPH, PPP1R12A, CARD10, CXCL10, GSTA3, DPP4, GSTA2, EPCAM, TTR,
SP3, GSTA4, PYGM, TICAM1, OTC, CDKN2A, CCL14, INCENP, EDN1, CALR, RANGAP1, CD19, NR3C1, LRRC32, OPTN, CD44, SLC23A2, CYP2D7, FN1, LY96, ALLC, IL12RB1, NEU4, CLPP, PIN4,
GNLY, SQSTM1, REXO1L1P, LST1, C1S, KCNN4, RNASE2, SLC4A4, SELE, ADAD1, SIAE, CBLIF, CD69, DMBT1, CCL21, CD1C, GCSH, CCL2, SARDH, PPARA, CBX3, PMF1, GLB1, CPAP, SNN,
HLA-DQB1, TPM1, ELOVL2, HLA-DQA1, SLC23A1, APOB, LIG3, BORA, ALPI, CCR7, KRT8

Set: autoimmune disease of urogenital tract
A hypersensitivity reaction type II disease that is the abnormal functioning of the immune system that causes your immune system to produce antibodies or T cells against cells and/or tissues in the urogenital tract. (Human Disease Ontology, DOID_0060049)
